GO term: silver ion transmembrane transport
Species: Sus scrofa
Database: Gene Ontology annotations
Description: The directed movement of silver (Ag+) ions across a membrane.
Identifier: GO:1902601
Parent terms: is a silver ion transport; is a monoatomic cation transmembrane transport
Aspect: biological process
Evidence codes: IEA electronic annotation; ISS sequence or structural similarity

Genes annotated directly (1):
- SLC31A1 (solute carrier family 31 member 1): involved in, ISS; IEA
